GO term: alanyl-tRNA aminoacylation
Species: Candida albicans SC5314
Database: Gene Ontology annotations
Description: The process of coupling alanine to alanyl-tRNA, catalyzed by alanyl-tRNA synthetase. The alanyl-tRNA synthetase is a class-II synthetases. The activated amino acid is transferred to the 3'-OH group of an alanine accetping tRNA.
Identifier: GO:0006419
Parent terms: is a tRNA aminoacylation for protein translation
Aspect: biological process
Evidence codes: IBA biological aspect of ancestor; IEA electronic annotation; IGI genetic interaction

Genes annotated directly (2):
- ALA1 (alanine--tRNA ligase): acts upstream of or within, IGI with SGD:S000005862 PMID:16928688 | involved in, IBA
- CAALFM_C112240CA (putative alanine--tRNA ligase): acts upstream of or within, IEA
